ASS1 (Homo sapiens): relations recorded in curated interaction databases

ASS1 interacts with AAR2 (BioGRID) [PMID 28515276]; ACADM (BioGRID) [PMID 35271311]; ACOX1 (BioGRID) [PMID 31536960]; ADK (BioGRID) [PMID 26344197]; AKTIP (IntAct/BioGRID/HPRD) [PMID 16169070]; ALDH1B1 (BioGRID) [PMID 35271311]; ALDH7A1 (BioGRID) [PMID 35831314]; ALDOA (BioGRID) [PMID 26344197]; ANXA1 (BioGRID) [PMID 35831314]; ANXA11 (BioGRID) [PMID 26344197]; APOO (BioGRID) [PMID 32877691]; APP (BioGRID) [PMID 21832049]; ARAF (BIND/IntAct/BioGRID/HPRD) [PMID 12620389]; ARHGDIA (BioGRID) [PMID 26344197]; ARMC12 (BioGRID) [PMID 30026490]; ASB18 (BioGRID) [PMID 24337577]; ASB9 (BioGRID) [PMID 24337577]; ASCC2 (IntAct/BioGRID/HPRD) [PMID 16169070]; ASNS (BioGRID) [PMID 26344197]; ATG3 (BioGRID) [PMID 22863883]; ATP6V0A4 (BioGRID) [PMID 33961781]; B3GNT2 (BioGRID) [PMID 33961781]; BCAR1 (BioGRID) [PMID 33001583]; BRD1 (BioGRID) [PMID 31753913]; BRD4 (BioGRID) [PMID 32416067].
ASS1 interacts with BTBD1 (BioGRID) [PMID 33961781]; C1QBP (BioGRID) [PMID 35271311]; CA10 (IntAct/BioGRID) [PMID 26186194, 28514442, 33961781]; CA2 (BioGRID) [PMID 35831314]; CAPN1 (BioGRID) [PMID 22863883]; CDR2 (IntAct) [PMID 11988016]; CENPK (BioGRID) [PMID 26344197]; CFTR (IntAct) [PMID 36012204]; CHMP4C (BioGRID) [PMID 31586073]; CLPP (BioGRID) [PMID 32628020]; CNDP2 (BioGRID) [PMID 22863883]; COX5A (BioGRID) [PMID 35271311]; CS (BioGRID) [PMID 35271311]; CTSA (BioGRID) [PMID 22863883]; DAZAP1 (BioGRID) [PMID 26344197]; DDX24 (BioGRID) [PMID 35864588]; DLD (BioGRID) [PMID 22863883]; DOLPP1 (BioGRID) [PMID 26186194]; DPP3 (BioGRID) [PMID 22863883]; EIF4E (BioGRID) [PMID 22863883]; ELN (HPRD) [PMID 1372742]; EMC1 (BioGRID) [PMID 27342126]; EMC4 (BioGRID) [PMID 27342126]; ENO1 (BioGRID) [PMID 35831314]; EOGT (BioGRID) [PMID 31536960].
ASS1 interacts with EPHX1 (BioGRID) [PMID 31536960]; ETFB (BioGRID) [PMID 35271311]; FAH (BioGRID) [PMID 35831314]; FAM117B (BioGRID) [PMID 33961781]; FAM20C (BioGRID) [PMID 32149426]; FBXO6 (BioGRID) [PMID 22268729]; FH (BioGRID) [PMID 26344197]; FSCN1 (BioGRID) [PMID 26344197]; GAPDH (BioGRID) [PMID 26344197, 35271311]; GBP2 (BioGRID) [PMID 22863883]; GDF15 (BioGRID) [PMID 33961781]; GFM1 (BioGRID) [PMID 35271311]; GIT2 (BioGRID) [PMID 22939629]; GNPDA1 (BioGRID) [PMID 26344197]; GSR (BioGRID) [PMID 26344197]; GSS (BioGRID) [PMID 22863883]; HDAC6 (BioGRID) [PMID 35676659]; HNRNPL (BioGRID) [PMID 28611215]; HSPA8 (BioGRID) [PMID 27684187]; HSPA9 (BioGRID) [PMID 22863883]; HSPD1 (BioGRID) [PMID 35271311]; HSPE1 (BioGRID) [PMID 35271311]; HSPH1 (BioGRID) [PMID 26344197]; HTRA2 (BioGRID) [PMID 26344197]; IARS2 (BioGRID) [PMID 35271311].
ASS1 interacts with ICAM4 (BioGRID) [PMID 33961781]; JAK2 (IntAct/BioGRID) [PMID 21988832]; KPNA2 (BioGRID) [PMID 26344197]; KYNU (BioGRID) [PMID 26344197]; LATS1 (IntAct/BioGRID) [PMID 24255178]; LDHA (BioGRID) [PMID 35271311]; LDHB (BioGRID) [PMID 26344197]; LETM1 (BioGRID) [PMID 35271311]; LGI2 (BioGRID) [PMID 33961781]; LINC01554 (BioGRID) [PMID 30809309]; LRRC49 (BioGRID) [PMID 33961781]; LUC7L2 (BioGRID) [PMID 34907164]; MALAT1 (BioGRID) [PMID 28973437]; MAP1B (BioGRID) [PMID 35777956]; MBD2 (IntAct) [PMID 27593931]; MDH2 (BioGRID) [PMID 35271311]; MLH1 (IntAct/BioGRID) [PMID 20706999]; MMGT1 (BioGRID) [PMID 27342126]; MPC1 (BioGRID) [PMID 33961781]; MT2A (BioGRID) [PMID 21988832]; MTAP (BioGRID) [PMID 26344197]; MTCH2 (BioGRID) [PMID 27684187]; MVD (BioGRID) [PMID 22863883]; MYC (IntAct/BioGRID) [PMID 17314511, 29467282, 35013218]; MYCN (BioGRID) [PMID 35013218].
ASS1 interacts with NAMPT (BioGRID) [PMID 22863883]; NANS (BioGRID) [PMID 22863883, 26344197]; NDUFA3 (BioGRID) [PMID 35271311]; NDUFAF2 (BioGRID) [PMID 35271311]; NEUROG1 (BioGRID) [PMID 33961781]; NEUROG3 (BioGRID) [PMID 33961781]; NHLRC2 (BioGRID) [PMID 22863883]; NIT2 (BioGRID) [PMID 35831314]; NMRAL1 (IntAct/DIP) [PMID 17496144]; NQO1 (BioGRID) [PMID 35831314]; OAT (BioGRID) [PMID 35271311]; OAZ3 (BioGRID) [PMID 33961781]; OPTN (BioGRID) [PMID 33545068]; PABPN1L (BioGRID) [PMID 33961781]; PAICS (BioGRID) [PMID 26344197]; PARK7 (BioGRID) [PMID 35831314]; PC (IntAct/BioGRID) [PMID 28514442, 33961781]; PCDH7 (BioGRID) [PMID 36762613]; PDCD6IP (BioGRID) [PMID 26344197]; PDHB (BioGRID) [PMID 35271311]; PEPD (BioGRID) [PMID 22863883]; PFKL (BioGRID) [PMID 26344197]; PHGDH (BioGRID) [PMID 26344197]; PHIP (BioGRID) [PMID 31753913]; PIR (BioGRID) [PMID 26344197].
ASS1 interacts with PITRM1 (BioGRID) [PMID 31536960]; PKM (BioGRID) [PMID 26344197]; PPA2 (BioGRID) [PMID 35271311]; PRDX1 (BioGRID) [PMID 26344197]; PRDX2 (BioGRID) [PMID 26344197]; PRDX6 (BioGRID) [PMID 26344197, 35831314]; PRKN (BioGRID) [PMID 35256949, 35509820]; PRMT7 (IntAct) [PMID 28587924]; PTGR1 (BioGRID) [PMID 26344197, 35831314]; PTPN1 (IntAct/BioGRID) [PMID 21988832]; RAB2A (IntAct/BioGRID) [PMID 26496610]; RBM39 (BioGRID) [PMID 28302793]; RPGRIP1L (IntAct/BioGRID) [PMID 26638075]; RPL23 (BioGRID) [PMID 22863883]; RUVBL2 (BioGRID) [PMID 26344197]; SCLT1 (IntAct/BioGRID) [PMID 26638075]; SDHA (BioGRID) [PMID 35271311]; SELENBP1 (BioGRID) [PMID 35831314]; SERPINE1 (BioGRID) [PMID 31536960]; SFXN1 (BioGRID) [PMID 35271311]; SGTB (IntAct/BioGRID) [PMID 26496610]; SIRT3 (IntAct/BioGRID) [PMID 28514442, 33961781]; SLC13A1 (BioGRID) [PMID 18407958]; SLC25A1 (BioGRID) [PMID 27684187]; SLC25A6 (BioGRID) [PMID 35271311].
ASS1 interacts with SMARCA2 (BioGRID) [PMID 31753913]; SORT1 (IntAct/BioGRID) [PMID 26496610]; SP100 (BioGRID) [PMID 31753913]; SPR (BioGRID) [PMID 22939629]; STIP1 (BioGRID) [PMID 26344197]; SUMO2 (BioGRID) [PMID 32786267]; TAGLN2 (BioGRID) [PMID 26344197]; TERF1 (IntAct/BioGRID) [PMID 21044950]; TERF2 (IntAct/BioGRID) [PMID 21044950]; TIMM44 (BioGRID) [PMID 35271311]; TIPARP (BioGRID) [PMID 35439318]; TKFC (BioGRID) [PMID 35831314]; TKT (BioGRID) [PMID 26344197]; TMEM184A (IntAct/BioGRID) [PMID 28514442, 33961781]; TMPO (BioGRID) [PMID 28902428]; TNFAIP8 (BioGRID) [PMID 22863883]; TPI1 (BioGRID) [PMID 26344197]; TRAP1 (BioGRID) [PMID 35271311]; TRIM25 (BioGRID) [PMID 29117863]; TRIM33 (BioGRID) [PMID 31753913]; TRIM67 (BioGRID) [PMID 36215168]; TXN (BioGRID) [PMID 26344197]; UQCRB (BioGRID) [PMID 35271311]; UQCRC1 (BioGRID) [PMID 35271311]; UQCRFS1 (BioGRID) [PMID 35271311].
ASS1 interacts with USF1 (IntAct/BioGRID) [PMID 26496610]; USP4 (BioGRID) [PMID 23022198]; VIRMA (BioGRID) [PMID 29507755]; YWHAH (IntAct/BioGRID) [PMID 36931259]; YWHAZ (IntAct) [PMID 15161933]; ZDHHC5 (IntAct) [PMID 31402609]; ZNF354C (IntAct/BioGRID) [PMID 28514442, 33961781].